GO term: mitochondrial gene expression
Species: Candida tropicalis MYA-3404
Database: Gene Ontology annotations
Description: The process of transcribing and translating the mitochondrial genome (mtDNA) to produce at least a subset of oxidative phosphorylation (OXPHOS) proteins, 2 rRNAs, and mitochondrial tRNAs, which are critical for ATP production. Protein maturation is included when required to form an active form of a product from an inactive precursor form.
Identifier: GO:0140053
Parent terms: is a gene expression
Child terms with annotated genes: mitochondrial transcription (2)
Aspect: biological process
Evidence codes: IEA electronic annotation

Genes annotated directly (1):
- CTRG_05398 (uncharacterized protein): acts upstream of or within, IEA

Further genes annotated to more specific terms (2):
MSU1, SUV3
